Organism: Homo sapiens
Source: MSigDB 2026.2.Hs, Human Phenotype Ontology

Members (146):
- ABCB11 (ATP binding cassette subfamily B member 11)
- ABCB4 (ATP binding cassette subfamily B member 4)
- ABCC6 (ATP binding cassette subfamily C member 6)
- ABL1 (ABL proto-oncogene 1, non-receptor tyrosine kinase)
- ACVR1 (activin A receptor type 1)
- AKR1D1 (aldo-keto reductase family 1 member D1)
- ALG8 (ALG8 alpha-1,3-glucosyltransferase)
- ALPL (alkaline phosphatase, biomineralization associated)
- ANKH (ANKH inorganic pyrophosphate transport regulator)
- APOA1 (apolipoprotein A1)
- ASXL1 (ASXL transcriptional regulator 1)
- ATP6V1B1 (ATPase H+ transporting V1 subunit B1)
- ATP8B1 (ATPase phospholipid transporting 8B1)
- BCR (BCR activator of RhoGEF and GTPase)
- BCS1L (BCS1 ubiquinol-cytochrome c reductase complex chaperone)
- BGN (biglycan)
- BNIP1 (BCL2 interacting protein 1)
- C18orf32 (chromosome 18 open reading frame 32)
- CALR (calreticulin)
- CBL (Cbl proto-oncogene)
- CCDC47 (coiled-coil domain containing 47)
- CEBPE (CCAAT enhancer binding protein epsilon)
- CHEK2 (checkpoint kinase 2)
- CLCN7 (Cl-/H+ antiporter 7)
- CLDN16 (claudin 16)
- COG4 (component of oligomeric golgi complex 4)
- COG6 (component of oligomeric golgi complex 6)
- CSF3R (colony stimulating factor 3 receptor)
- CTNS (cystinosin, lysosomal cystine transporter)
- CYP27B1 (cytochrome P450 family 27 subfamily B member 1)
- CYP2R1 (cytochrome P450 family 2 subfamily R member 1)
- CYP3A4 (cytochrome P450 family 3 subfamily A member 4)
- CYP7B1 (cytochrome P450 family 7 subfamily B member 1)
- DCDC2 (doublecortin domain containing 2)
- DMP1 (dentin matrix acidic phosphoprotein 1)
- ELMO2 (engulfment and cell motility 2)
- ENPP1 (ectonucleotide pyrophosphatase/phosphodiesterase 1)
- ESR1 (estrogen receptor 1)
- F5 (coagulation factor V)
- FAM20A (FAM20A golgi associated secretory pathway pseudokinase)
- FAM20C (FAM20C golgi associated secretory pathway kinase)
- FGF23 (fibroblast growth factor 23)
- FKBP10 (FKBP prolyl isomerase 10)
- GALNT3 (polypeptide N-acetylgalactosaminyltransferase 3)
- GATM (glycine amidinotransferase)
- GNPNAT1 (glucosamine-phosphate N-acetyltransferase 1)
- GPAA1 (glycosylphosphatidylinositol anchor attachment 1)
- GPR35 (G protein-coupled receptor 35)
- HMGCR (3-hydroxy-3-methylglutaryl-CoA reductase)
- HNF1B (HNF1 homeobox B)
- HNF4A (hepatocyte nuclear factor 4 alpha)
- HNRNPA1 (heterogeneous nuclear ribonucleoprotein A1)
- HNRNPA2B1 (heterogeneous nuclear ribonucleoprotein A2/B1)
- IARS1 (isoleucyl-tRNA synthetase 1)
- IFT56 (intraflagellar transport 56)
- IL12A (interleukin 12A)
- IL12RB1 (interleukin 12 receptor subunit beta 1)
- IRF5 (interferon regulatory factor 5)
- JAK2 (Janus kinase 2)
- KIF12 (kinesin family member 12)
- LBR (lamin B receptor)
- LIPA (lipase A, lysosomal acid type)
- LRP5 (LDL receptor related protein 5)
- LRRK1 (leucine rich repeat kinase 1)
- MMEL1 (membrane metalloendopeptidase like 1)
- MPV17 (mitochondrial inner membrane protein MPV17)
- MST1 (macrophage stimulating 1)
- NPR2 (natriuretic peptide receptor 2)
- NPR3 (natriuretic peptide receptor 3)
- NR1H4 (nuclear receptor subfamily 1 group H member 4)
- PANK2 (pantothenate kinase 2)
- PEX2 (peroxisomal biogenesis factor 2)
- PFN1 (profilin 1)
- PGAP2 (post-GPI attachment to proteins 2)
- PGAP3 (post-GPI attachment to proteins phospholipase 3)
- PHEX (phosphate regulating endopeptidase X-linked)
- PIGA (phosphatidylinositol glycan anchor biosynthesis class A)
- PIGB (phosphatidylinositol glycan anchor biosynthesis class B)
- PIGC (phosphatidylinositol glycan anchor biosynthesis class C)
- PIGF (phosphatidylinositol glycan anchor biosynthesis class F)
- PIGG (phosphatidylinositol glycan anchor biosynthesis class G (EMM blood group))
- PIGH (phosphatidylinositol glycan anchor biosynthesis class H)
- PIGK (phosphatidylinositol glycan anchor biosynthesis class K)
- PIGL (phosphatidylinositol glycan anchor biosynthesis class L)
- PIGO (phosphatidylinositol glycan anchor biosynthesis class O)
- PIGQ (phosphatidylinositol glycan anchor biosynthesis class Q)
- PIGS (phosphatidylinositol glycan anchor biosynthesis class S)
- PIGT (phosphatidylinositol glycan anchor biosynthesis class T)
- PIGU (phosphatidylinositol glycan anchor biosynthesis class U)
- PIGV (phosphatidylinositol glycan anchor biosynthesis class V)
- PIGW (phosphatidylinositol glycan anchor biosynthesis class W)
- PIGY (phosphatidylinositol glycan anchor biosynthesis class Y)
- PKD2 (polycystin 2, transient receptor potential cation channel)
- PKHD1 (PKHD1 ciliary IPT domain containing fibrocystin/polyductin)
- PLEKHM1 (pleckstrin homology and RUN domain containing M1)
- POU2AF1 (POU class 2 homeobox associating factor 1)
- PRIM1 (DNA primase subunit 1)
- PRKCSH (PRKCSH beta subunit of glucosidase II)
- PSKH1 (protein serine kinase H1)
- PTH1R (parathyroid hormone 1 receptor)
- RB1 (RB transcriptional corepressor 1)
- RFC4 (replication factor C subunit 4)
- RUNX1 (RUNX family transcription factor 1)
- SC5D (sterol-C5-desaturase)
- SEC63 (SEC63 protein translocation regulator)
- SEMA4D (semaphorin 4D)
- SERPINF1 (serpin family F member 1)
- SGMS2 (sphingomyelin synthase 2)
- SIK3 (SIK family kinase 3)
- SLC13A1 (solute carrier family 13 member 1)
- SLC25A13 (solute carrier family 25 member 13)
- SLC2A2 (solute carrier family 2 member 2)
- SLC34A1 (solute carrier family 34 member 1)
- SLC34A3 (solute carrier family 34 member 3)
- SLC37A4 (solute carrier family 37 member 4)
- SLC39A4 (solute carrier family 39 member 4)
- SLC4A2 (solute carrier family 4 member 2)
- SLC51A (solute carrier family 51 member A)
- SOST (sclerostin)
- SPIB (Spi-B transcription factor)
- SQSTM1 (sequestosome 1)
- SRSF2 (serine and arginine rich splicing factor 2)
- TBXAS1 (thromboxane A synthase 1)
- TCF4 (transcription factor 4)
- TCIRG1 (T cell immune regulator 1, ATPase H+ transporting V0 subunit a3)
- TEFM (transcription elongation factor, mitochondrial)
- TET2 (tet methylcytosine dioxygenase 2)
- TFAM (transcription factor A, mitochondrial)
- TGFB2 (transforming growth factor beta 2)
- TMEM38B (transmembrane protein 38B)
- TMEM67 (transmembrane protein 67)
- TNFRSF11A (TNF receptor superfamily member 11a)
- TNFRSF11B (TNF receptor superfamily member 11b)
- TNFSF15 (TNF superfamily member 15)
- TNPO3 (transportin 3)
- TP53 (tumor protein p53)
- TREX1 (three prime repair exonuclease 1)
- TRPS1 (transcriptional repressor GATA binding 1)
- TRPV6 (transient receptor potential cation channel subfamily V member 6)
- USP53 (ubiquitin specific peptidase 53)
- VCP (valosin containing protein)
- VDR (vitamin D receptor)
- VMA12 (vacuolar ATPase assembly factor VMA12)
- VMA22 (vacuolar ATPase assembly factor VMA22)
- WDR83OS (WD repeat domain 83 opposite strand)
- ZNF687 (zinc finger protein 687)

Gene list: HP_ABNORMALITY_OF_ALKALINE_PHOSPHATASE_LEVEL
Abnormality of alkaline phosphatase level. An abnormality of alkaline phosphatase level. [https://orcid.org/0000-0002-0736-9199]
Exact source: HP:0004379
